# negative regulation of DNA-templated transcription

Organism: Candida tropicalis MYA-3404
Source: Gene Ontology annotations
Aspect: biological process
Evidence codes: IEA electronic annotation

Any process that stops, prevents, or reduces the frequency, rate or extent of cellular DNA-templated transcription.

Genes annotated directly: acts upstream of or within, IEA (13):
- PST1 (Pst1p)
- RFG1 (HMG domain-containing transcriptional repressor)
- CTRG_00589 (protoplast secreted protein 2 precursor)
- TCC1 (Tcc1p)
- YCP4 (flavodoxin-like fold family protein)
- MIG1 (transcription factor)
- OPI1 (transcriptional regulator)
- PEX14 (Pex14p)
- PST2 (Pst2p)
- NRG1 (Nrg1p)
- UPC2 (Upc2p)
- CTRG_00584 (protoplast secreted protein 2 precursor)
- CTRG_00572 (protoplast secreted protein 2 precursor)

Further genes annotated to more specific terms (19):
- SIN3 (transcriptional regulator)
- SSN3 (cyclin-dependent serine/threonine protein kinase)
- SFL1 (Sfl1p)
- STB5 (Stb5p)
- GLN3 (nitrogen-responsive transcriptional regulator)
- SFU1 (Sfu1p)
- ASH1 (DNA-binding transcription repressor)
- SFP1 (zinc-coordinating transcription factor)
- SKO1 (Sko1p)
- HAP43 (Hap43p)
- RFX2 (Rfx2p)
- CTA26 (Cta26p)
- CTRG_05638 (uncharacterized protein)
- ZCF21 (Zcf21p)
- ZCF32 (Zcf32p)
- CTRG_03022 (uncharacterized protein)
- MAF1 (RNA polymerase III-inhibiting protein)
- SNF2 (SWI/SNF catalytic subunit)
- EFH1 (KilA-N domain-containing transcriptional regulator EFH1)

Identifier: GO:0045892
Synonyms: down regulation of transcription, DNA-dependent; down-regulation of transcription, DNA-dependent; downregulation of transcription, DNA-dependent; negative regulation of cellular transcription, DNA-dependent; negative regulation of transcription, DNA-dependent; negative regulation of transcription, DNA-templated
Parent terms: is a regulation of DNA-templated transcription; is a negative regulation of RNA biosynthetic process
Regulates: negatively regulates DNA-templated transcription
Child terms with annotated genes: negative regulation of transcription by RNA polymerase II (22); negative regulation of transcription by RNA polymerase III (1)
